Phenotype: increased chondrocyte apoptosis
Species: Mus musculus
Database: Mouse Genome Informatics, Mammalian Phenotype annotations of single-gene genotypes
Description: increased number of chondrocytes undergoing programmed cell death
Identifier: MP:0014103
Synonyms: increased cartilage cell apoptosis; increased chondrocyte cell apoptosis
Parent terms: is a increased apoptosis; is a abnormal chondrocyte apoptosis

Genes whose perturbation gives this phenotype (7):
- Matn3 (matrilin 3): Matn3<tm1Mbri>/Matn3<tm1Mbri> PMID:17517694
- Cant1 (calcium activated nucleotidase 1): Cant1<tm1.2Aros>/Cant1<tm1.2Aros> PMID:30439444
- Edil3 (EGF-like repeats and discoidin I-like domains 3): Edil3<Tg(lacZ)1Tq>/Edil3<Tg(lacZ)1Tq> PMID:27505251
- Nudt7 (nudix hydrolase 7): Nudt7<em1Ejj>/Nudt7<em1Ejj> PMID:30143643
- Col2a1 (collagen, type II, alpha 1): Col2a1<Rgsc413>/Col2a1<Rgsc413> PMID:26545783
- Pthlh (parathyroid hormone-like peptide): Pthlh<tm1Hmk>/Pthlh<tm1Hmk> PMID:11994406
- Comp (cartilage oligomeric matrix protein): Comp<tm1Mbri>/Comp<tm1Mbri> PMID:17588960; Comp<tm1Mbri>/Comp<+> PMID:17588960
